# PMC7616986-EMS181817-supplement-Supplemenatry_tables.pdf-29-FOXC1_FOXC1

Organism: Homo sapiens
Source: Harmonizome dataset Rummagene Transcription Factor Associations 2026
Set type: transcription factor
Association: gene-transcription factor associations from automated text-mining of biomedical literature
Measurement: association by text-mining

Genes (31):
- SELENOS (selenoprotein S)
- HDAC9 (histone deacetylase 9)
- WDR13 (WD repeat domain 13)
- ABTB1 (ankyrin repeat and BTB domain containing 1)
- PLEKHA1 (pleckstrin homology domain containing A1)
- AMOTL2 (angiomotin like 2)
- TGOLN2 (trans-golgi network protein 2)
- FLII (FLII actin remodeling protein)
- PPP1R13L (protein phosphatase 1 regulatory subunit 13 like)
- LGR4 (leucine rich repeat containing G protein-coupled receptor 4)
- SLC45A4 (solute carrier family 45 member 4)
- SCIN (scinderin)
- RHBDL2 (rhomboid like 2)
- MMP7 (matrix metallopeptidase 7)
- PPIC (peptidylprolyl isomerase C)
- ATXN1 (ataxin 1)
- PGAP6 (post-GPI attachment to proteins 6)
- MX2 (MX dynamin like GTPase 2)
- SLC35A3 (solute carrier family 35 member A3)
- HSBP1L1 (heat shock factor binding protein 1 like 1)
- KHNYN (KH and NYN domain containing)
- HELZ2 (helicase with zinc finger 2)
- CEMIP (cell migration inducing hyaluronidase 1)
- RREB1 (ras responsive element binding protein 1)
- FAM107B (family with sequence similarity 107 member B)
- SEC23A (SEC23 homolog A, COPII component)
- S100A16 (S100 calcium binding protein A16)
- CARD19 (caspase recruitment domain family member 19)
- CLMN (calmin)
- KCTD11 (potassium channel tetramerization domain containing 11)
- LRRC32 (leucine rich repeat containing 32)

Study: PMC7616986
